Organism: Mus musculus
Source: SMPDB, Enrichment Map gene sets
Note: members projected from human orthologs

Genes (11):
Gpi1, Pgm2l1, Pygl, Ugp2, Ugdh, Agl, Gusb, Gck, Amy2a5, Ugt2b1, Hk2

Pathway: Glycogenosis, Type IV. Amylopectinosis, Anderson Disease
Identifier: SMP0120837
